Organism: Homo sapiens
Source: DisGeNET, all sources
Class: Anatomical Abnormality

Score 0.1 to 0.3 (21):
KIF11, TUBGCP4, COL4A1, COX7B, DAG1, FKTN, HCCS, OCRL, LARGE1, RXYLT1, POMT1, B4GAT1, POMT2, NDUFB11, POMGNT1, FKRP, POMK, POMGNT2, TUBGCP6, B3GALNT2, CRPPA

Disease: Chorioretinal dysplasia
UMLS: C4024809
